Organism: Mus musculus
Source: Gene Ontology annotations
Aspect: molecular function
Evidence codes: EXP inferred from experiment; IBA biological aspect of ancestor; IDA direct assay; IEA electronic annotation; IMP mutant phenotype; ISO sequence orthology; ISS sequence or structural similarity

Genes annotated directly (9):
- Cnga1 (cyclic nucleotide gated channel alpha 1): enables, ISS; IBA; IEA; ISO
- Cnga2 (cyclic nucleotide gated channel alpha 2): enables, IBA; ISO
- Cnga3 (cyclic nucleotide gated channel alpha 3): enables, IBA; ISO
- Cnga4 (cyclic nucleotide gated channel alpha 4): enables, IBA; ISO
- Cngb1 (cyclic nucleotide gated channel beta 1): enables, ISS; IBA; ISO; IEA
- Cngb3 (cyclic nucleotide gated channel beta 3): enables, IBA; IEA; ISO
- Hcn1 (hyperpolarization activated cyclic nucleotide gated potassium channel 1): enables, EXP (occurs in glutamatergic synapse; occurs in hippocampal formation) PMID:21358644; IDA (occurs in glutamatergic synapse; occurs in hippocampal formation) PMID:21358644; IMP (occurs in glutamatergic synapse; occurs in hippocampal formation) PMID:21358644; IMP PMID:22006928; 1 more
- Hcn2 (hyperpolarization-activated, cyclic nucleotide-gated K+ 2): enables, ISS; IEA; ISO
- Hcn4 (hyperpolarization-activated, cyclic nucleotide-gated K+ 4): enables, IMP PMID:14657344; IEA; ISO

Shown not to apply (1):
- Hcn3 (hyperpolarization-activated, cyclic nucleotide-gated K+ 3): enables, IDA PMID:15923185

GO term: intracellularly cAMP-activated cation channel activity
Enables the transmembrane transfer of a cation by a channel that opens when intracellular cAMP has been bound by the channel complex or one of its constituent parts.
Identifier: GO:0005222
Synonyms: intracellular 3',5' cAMP activated cation channel activity; intracellular 3',5'-cAMP activated cation channel activity; intracellular adenosine 3',5'-cyclophosphate activated cation channel activity; intracellular cAMP activated cation channel activity; intracellular cAMP-activated cation channel activity; intracellular cyclic AMP activated cation channel activity
Parent terms: is a intracellularly cyclic nucleotide-activated monoatomic cation channel activity
